Organism: Homo sapiens
Source: Enrichr library PFOCR Pathways 2023
Set type: genes read from a pathway figure of a published paper
Resource: https://pfocr.wikipathways.org/

Genes (15):
GRB2, FLNA, DAXX, TAB2, SRF, CD14, EGF, MOS, TRAF2, MPI, GCK, ATF2, TNF, JUN, FAS

Gene set: PMC6034857 F11
Study: PMC6034857
